Organism: Schizosaccharomyces pombe
Source: PomBase single-locus phenotype annotations

Genes whose perturbation gives this phenotype (1):
- gcn2 (eIF2 alpha kinase Gcn2): gcn2delta (deletion, microscopy) PMID:19033384

Phenotype: premature mitotic G1/S phase transition during cellular response to hydrogen peroxide
A cellular process phenotype in which progression through the G1/S transition of the mitotic cell cycle begins earlier than normal, during a cellular response to hydrogen peroxide.
Identifier: FYPO:0002991
Synonyms: advanced mitotic G1/S phase transition during cellular response to hydrogen peroxide; premature cell cycle progression through mitotic G1/S phase transition during cellular response to hydrogen peroxide; premature G1/S phase transition during cellular response to hydrogen peroxide during mitotic cell cycle; premature mitotic G1/S phase transition during cellular response to H2O2; premature mitotic G1/S phase transition during cellular response to hydrogen peroxide during vegetative growth
Parent terms: is a premature mitotic G1/S phase transition
